Organism: Homo sapiens
Source: Harmonizome dataset GO Biological Process Annotations 2023
Set type: biological process
Association: gene-biological process associations from curated gene annotations
Measurement: association by literature curation

Genes (15):
- CEP120 (centrosomal protein 120)
- CEP135 (centrosomal protein 135)
- CEP290 (centrosomal protein 290)
- CEP295 (centrosomal protein 295)
- CORO2B (coronin 2B)
- CPAP (centrosome assembly and centriole elongation protein)
- CTSD (cathepsin D)
- DNAJA1 (DnaJ heat shock protein family (Hsp40) member A1)
- GAPVD1 (GTPase activating protein and VPS9 domains 1)
- KIAA0586 (KIAA0586)
- OOEP (oocyte expressed protein)
- PTP4A3 (protein tyrosine phosphatase 4A3)
- SCFD1 (sec1 family domain containing 1)
- SPIDR (scaffold protein involved in DNA repair)
- TREM2 (triggering receptor expressed on myeloid cells 2)

Gene set: regulation of establishment of protein localization
Any process that modulates the frequency, rate or extent of the directed movement of a protein to a specific location. (Gene Ontology, GO_0070201)
Link: http://amigo.geneontology.org/amigo/term/GO_0070201
